Set: PMC6637043 F9
Species: Homo sapiens
Database: Enrichr library PFOCR Pathways 2023
Study: PMC6637043
Set type: genes read from a pathway figure of a published paper
Resource: https://pfocr.wikipathways.org/

Genes (12):
- ERBB2 (erb-b2 receptor tyrosine kinase 2)
- FGF10 (fibroblast growth factor 10)
- STAT3 (signal transducer and activator of transcription 3)
- LEPR (leptin receptor)
- TLR6 (toll like receptor 6)
- GLMN (glomulin)
- CD40 (CD40 molecule)
- NFKB1 (nuclear factor kappa B subunit 1)
- CAST (calpastatin)
- IK (IK cytokine)
- MYD88 (MYD88 innate immune signal transduction adaptor)
- JUN (Jun proto-oncogene, AP-1 transcription factor subunit)
